Gene set: TG(22:1(13Z)/o-18:0/22:5(4Z,7Z,10Z,13Z,16Z))
Species: Homo sapiens
Database: Harmonizome dataset HMDB Metabolites of Enzymes
Link: http://www.hmdb.ca/metabolites/HMDB51910
Set type: metabolite
Association: protein-metabolite associations by manual literature curation
Measurement: association by literature curation

Genes (34):
- APOA1 (apolipoprotein A1)
- APOA4 (apolipoprotein A4)
- APOA5 (apolipoprotein A5)
- APOB (apolipoprotein B)
- APOC3 (apolipoprotein C3)
- APOE (apolipoprotein E)
- CD36 (CD36 molecule (CD36 blood group))
- CEL (carboxyl ester lipase)
- CES1 (carboxylesterase 1)
- CETP (cholesteryl ester transfer protein)
- CPT1A (carnitine palmitoyltransferase 1A)
- CPT1B (carnitine palmitoyltransferase 1B)
- CPT2 (carnitine palmitoyltransferase 2)
- DGAT1 (diacylglycerol O-acyltransferase 1)
- DGAT2 (diacylglycerol O-acyltransferase 2)
- LIPA (lipase A, lysosomal acid type)
- LIPC (lipase C, hepatic type)
- LIPE (lipase E, hormone sensitive type)
- LIPF (lipase F, gastric type)
- LIPG (lipase G, endothelial type)
- LPL (lipoprotein lipase)
- MGLL (monoglyceride lipase)
- MOGAT1 (monoacylglycerol O-acyltransferase 1)
- MOGAT2 (monoacylglycerol O-acyltransferase 2)
- MOGAT3 (monoacylglycerol O-acyltransferase 3)
- MTTP (microsomal triglyceride transfer protein)
- P4HB (prolyl 4-hydroxylase subunit beta)
- PLB1 (phospholipase B1)
- PNLIP (pancreatic lipase)
- PNLIPRP1 (pancreatic lipase related protein 1)
- PNLIPRP2 (pancreatic lipase related protein 2 (gene/pseudogene))
- PNPLA3 (patatin like domain 3, 1-acylglycerol-3-phosphate O-acyltransferase)
- PNPLA4 (patatin like domain 4, phospholipase and triacylglycerol lipase)
- SLC27A1 (solute carrier family 27 member 1)
